Structure: upper jaw incisor dental papilla
Species: Mus musculus
Database: Alliance of Genome Resources curated wild-type expression
Identifier: EMAPA:18300
Parent terms: is a upper jaw tooth dental papilla; is a incisor dental papilla; part of upper jaw incisor mesenchyme
Aspect: anatomical structure

Genes expressed here (18):
- Hey1 (hairy/enhancer-of-split related with YRPW motif 1): (TS27, RNA in situ) PMID:29155305; (TS28, RNA in situ) PMID:29155305
- Tgfb1 (transforming growth factor, beta 1): (TS23, immunohistochemistry) PMID:3320058
- Xbp1 (X-box binding protein 1): (TS24, RNA in situ) PMID:7693055
- Fgf10 (fibroblast growth factor 10): (TS22, RNA in situ) PMID:16123981
- Dlx2 (distal-less homeobox 2): (TS25, immunohistochemistry) PMID:7554927
- Pcdhga12 (protocadherin gamma subfamily A, 12): (TS25, RNA in situ) PMID:11472853
- Msx2 (msh homeobox 2): (TS24, RNA in situ) PMID:1358591
- Prrx2 (paired related homeobox 2): (TS22, RNA in situ) PMID:9403116
- Aldh1a3 (aldehyde dehydrogenase family 1, subfamily A3): (TS28, RNA in situ) PMID:11744377
- Hey2 (hairy/enhancer-of-split related with YRPW motif 2): (TS28, RNA in situ) PMID:29155305
- Timp1 (tissue inhibitor of metalloproteinase 1): (TS25, RNA in situ) PMID:2120112
- Smoc2 (SPARC related modular calcium binding 2): (TS26, RNA in situ) PMID:22152679
- Bmpr1a (bone morphogenetic protein receptor, type 1A): (TS24, RNA in situ) PMID:21034733
- Reln (reelin): (TS25, RNA in situ) PMID:11472853
- Appl2 (adaptor protein, phosphotyrosine interaction, PH domain and leucine zipper containing 2): (TS23, RNA in situ) PMID:21267068
- Msx1 (msh homeobox 1): (TS24, RNA in situ) PMID:1358591
- Aldh1a1 (aldehyde dehydrogenase family 1, subfamily A1): (TS28, RNA in situ) PMID:11744377
- Kit (Kit proto-oncogene receptor tyrosine kinase): (TS22, RNA in situ) PMID:1699718
